Gene set: GOBP_POSITIVE_REGULATION_OF_ADAPTIVE_IMMUNE_RESPONSE
Species: Mus musculus
Database: MSigDB 2026.2.Mm, GO biological process
Description: positive regulation of adaptive immune response
Exact source: GO:0002821

Members (160):
Gm42742 Card9 H2-M2 Tap2 Azgp1 Fzd5 Ccr2 Zp3 Tnfsf4 Il27ra Mif Opa1 Mir301 Mlh1 Traf6 Brd4 H2-T3 Mad2l2 Il1r1 Ighg3 Prkcz Cd55 Clcf1 Shld3 B2m
Il12b Cd1d1 Exosc3 Il23a Nfkbid Ighg2b Malt1 Cd24a Eif2ak4 Skap1 Gata3 Sectm1a Ifng Akirin2 Hspa8 Ighg1 Fbxo38 Sash3 Raet1e Fcgr3 6030468B19Rik H2-Q7 Ywhag Fcgr1 Il6st
Il6 Clec4n Ptprc H2-DMa Stat6 Map3k7 Fcer1g Brd2 Mr1 Nmu Ada Cd28 Prkaa1 Nmur1 Il1b Pvr Tnfsf13b Atad5 Nlrp3 Klhl22 Fcer1a Nsd2 Cd40 Shld2 Paxip1
Pycard Dennd1b Il4 Arid5a Cd44 Kmt5b Jak2 H2-Q6 Nfkbiz Tbx21 Il12a Shld1 H2-M10.1 Cd7 Sectm1b Cd226 Msh2 Hmces H60c Ighe Hpx H2-T24 Exosc6 Trem2 Pms2
Lta Xcl1 Rsad2 P2rx7 Ighg2c Tgfb1 Cyrib Il23r Ufl1 Foxp3 Cd81 Btk H2-M3 Tnf Ripk2 H60b Mir326 H2-M9 Prkcq Raet1d Fcer2a Sirt1 Cd74 Tfrc Kmt5c
Hspd1 Pnp Slc11a1 H2-D1 H2-T23 Tnfrsf13c Nectin2 H2-M11 Ep300 Nod2 Il18 Cd55b Fadd H2-Q10 Clec7a Nlrp10 Zbtb1 C3 Gimap3 Rif1 Trp53bp1 Stx7 Tnfsf13 Traf2 Slamf1
Pla2g4a Slc22a13 Cd4 H2-M1 Il18r1 Gimap5 Il2 Il12rb1 H2-K1 Tyk2
